GO term: fructose 6-phosphate metabolic process
Species: Candidozyma auris
Database: Gene Ontology annotations
Description: The chemical reactions and pathways involving fructose 6-phosphate, also known as F6P. The D-enantiomer is an important intermediate in glycolysis, gluconeogenesis, and fructose metabolism.
Identifier: GO:0006002
Synonyms: fructose 6-phosphate metabolism
Parent terms: is a organophosphate metabolic process; is a carbohydrate derivative metabolic process
Aspect: biological process
Evidence codes: IEA electronic annotation

Genes annotated directly: acts upstream of or within, IEA (4):
- CJI97_005012
- B9J08_004928
- CJI97_004371
- B9J08_004309
